Organism: Xenopus tropicalis
Source: Gene Ontology annotations
Aspect: biological process
Evidence codes: IBA biological aspect of ancestor

Genes annotated directly (2):
- gk (glycerol kinase): involved in, IBA
- gk5 (glycerol kinase 5): involved in, IBA

GO term: glycerol-3-phosphate biosynthetic process
The chemical reactions and pathways resulting in the formation of glycerol-3-phosphate, a phosphoric monoester of glycerol.
Identifier: GO:0046167
Synonyms: glycerol-3-phosphate anabolism; glycerol-3-phosphate biosynthesis; glycerol-3-phosphate formation; glycerol-3-phosphate synthesis
Parent terms: is a glycerol-3-phosphate metabolic process; is a organophosphate biosynthetic process; is a carbohydrate derivative biosynthetic process
